Dilatation, Pathologic
Rattus norvegicus, Rat Genome Database disease ontology annotations

The condition of an anatomical structure's being dilated beyond normal dimensions.

Identifier: DOID:9002254
Synonyms: Ectasia; Pathological Dilatation; Pathological Dilatations; Pathologic Dilatations
Parent terms: is a Anatomical Pathological Conditions
Evidence codes: IDA direct assay; ISO sequence orthology

Genes annotated directly (3):
- Hmox1 (heme oxygenase 1): IDA PMID:15057912
- Tgfb1 (transforming growth factor, beta 1): ISO PMID:17429295
- Casp1 (caspase 1): ISO PMID:17303764
